# regulation of calcium ion-dependent exocytosis of neurotransmitter

Organism: Rattus norvegicus
Source: Gene Ontology annotations
Aspect: biological process
Evidence codes: IMP mutant phenotype; ISO sequence orthology; ISS sequence or structural similarity

Any process that modulates the frequency, rate or extent of calcium ion-dependent exocytosis of neurotransmitter.

Genes annotated directly (3):
- Rab3gap1 (RAB3 GTPase activating protein catalytic subunit 1): involved in, ISS (occurs in cerebral cortex; has output glutamate(1-); occurs in CA1 field of hippocampus); ISO
- Atp2a2 (ATPase sarcoplasmic/endoplasmic reticulum Ca2+ transporting 2): acts upstream of or within, ISO
- Cadps (calcium dependent secretion activator): involved in, IMP PMID:9289490

Further genes annotated to more specific terms (8):
Cacna1b, Cdk5, P2rx7, Ppp3ca, Rab11b, Rab3a, Syt1, Unc13b

Identifier: GO:1903233
Parent terms: is a regulation of calcium ion-dependent exocytosis; is a regulation of synaptic vesicle exocytosis
Regulates: regulates calcium ion-regulated exocytosis of neurotransmitter
Child terms with annotated genes: regulation of presynaptic dense core granule exocytosis (4); negative regulation of calcium ion-dependent exocytosis of neurotransmitter (1); positive regulation of calcium ion-dependent exocytosis of neurotransmitter (3)
